STIMATE (Homo sapiens): relations recorded in MSigDB transcription factor motif sets

STIMATE has its expression controlled by HNF1A; STAT5A; STAT6; TCF3; TFAP4.